SIX3 (Homo sapiens): relations recorded in curated interaction databases

SIX3 interacts with ACTA2 (BioGRID) [PMID 33961781]; AHNAK2 (BioGRID) [PMID 33961781]; CLUH (BioGRID) [PMID 33961781]; CORO2A (BioGRID) [PMID 33961781]; EYA1 (HPRD) [PMID 10490620]; GMNN (BIND/IntAct/HPRD) [PMID 14973488, 22615398]; IL12B (IntAct) [PMID 33179750]; MTA1 (BioGRID) [PMID 20682799]; NR4A3 (IntAct/BioGRID/HPRD) [PMID 11173923, 12543801, 15523651]; OTUD3 (BioGRID) [PMID 35675826]; PALS1 (BioGRID) [PMID 33961781]; PAX6 (BioGRID/HPRD) [PMID 11069920]; PPBP (IntAct) [PMID 33179750]; SIX6 (BioGRID) [PMID 33961781]; SMURF2 (BioGRID) [PMID 33264103]; TLE1 (BIND/BioGRID/HPRD) [PMID 12441302]; TLE3 (BIND/HPRD) [PMID 12441302]; TLE5 (BIND/BioGRID/HPRD) [PMID 12050133, 12441302]; TNPO2 (BioGRID) [PMID 33961781]; TRIM27 (BioGRID) [PMID 33264103].